Disease: cancer
Species: Saccharomyces cerevisiae S288C
Database: Alliance of Genome Resources disease annotations
Description: A disease of cellular proliferation that is malignant and primary, characterized by uncontrolled cellular proliferation, local cell invasion and metastasis.
Identifier: DOID:162
Synonyms: cancers; malignant neoplasm; malignant tumor; primary cancer
Parent terms: is a disease of cellular proliferation
Child terms with annotated genes: organ system cancer (625); cell type cancer (451)
Further genes annotated only to more specific terms: 573
Evidence codes: IDA direct assay; IEA electronic annotation; IMP mutant phenotype; ISS sequence or structural similarity

Associated genes (178):
- IFA38 (ketoreductase): implicated, ISS based on HSD17B12 (Hsa) PMID:25860149
- CAB2: implicated, ISS based on PPCS (Hsa) PMID:26354769
- HSP31: implicated, IMP PMID:24706893; ISS based on PARK7 (Hsa) PMID:24706893
- STE7: implicated via orthology, IEA based on Dsor1 (Dme)
- GET3: implicated via orthology, IEA based on asna-1 (Cel)
- CDC42: implicated via orthology, IEA based on Cdc42 (Dme)
- MKK2: implicated via orthology, IEA based on Dsor1 (Dme)
- SHM2: implicated via orthology, IEA based on Shmt (Dme)
- NOT3: implicated via orthology, IEA based on Not3 (Dme)
- HSP32: implicated, IMP PMID:24706893; ISS based on PARK7 (Hsa) PMID:24706893
- PIF1: implicated, ISS based on PIF1 (Hsa) PMID:23657261
- MSH3 (mismatch repair protein MSH3): implicated, ISS based on MSH3 (Hsa) PMID:29654124
- STP22: implicated via orthology, IEA based on TSG101 (Dme)
- ENV9: implicated via orthology, IEA based on Wwox (Dme)
- VPS9: implicated via orthology, IEA based on Rabex-5 (Dme)
- SRO77: implicated via orthology, IEA based on l(2)gl (Dme)
- PIS1: implicated, ISS based on CDIPT (Hsa) PMID:26354769
- HAP2: implicated via orthology, IEA based on nfya-1 (Cel)
- SNF8: implicated via orthology, IEA based on lsn (Dme)
- RSC8 (Rsc8p): implicated via orthology, IEA based on swsn-1 (Cel)
- CSE4: implicated, IDA PMID:29522205; ISS based on CENPA (Hsa) PMID:29522205
- ARC19: implicated, ISS based on ARPC4 (Hsa) PMID:26354769
- CDS1: implicated, ISS based on CDS2 (Hsa) PMID:26354769
- MEC1: implicated via orthology, IEA based on mei-41 (Dme)
- IML1: implicated, ISS based on DEPDC5 (Hsa) PMID:23716719
- RAD1 (ssDNA endodeoxyribonuclease RAD1): implicated, IMP PMID:30700905; ISS based on ERCC4 (Hsa) PMID:30700905
- PRE5: implicated, ISS based on PSMA1 (Hsa) PMID:26354769
- NOP2: implicated, ISS based on NOP2 (Hsa) PMID:26196125
- THG1: implicated, ISS based on THG1L (Hsa) PMID:26354769
- VMA5: implicated via orthology, IEA based on Vha44 (Dme)
- ERG12: implicated, ISS based on MVK (Hsa) PMID:26354769
- HYM1: implicated, ISS based on CAB39 (Hsa), CAB39L (Hsa) PMID:26354769
- CDC28 (cyclin-dependent serine/threonine-protein kinase CDC28): implicated, ISS based on CDK1 (Hsa), CDK2 (Hsa) PMID:25541464; ISS based on CDK1 (Hsa), CDK2 (Hsa) PMID:26354769
- SCC2: implicated, IMP PMID:30700905; ISS based on NIPBL (Hsa) PMID:30700905
- VPS25: implicated via orthology, IEA based on Vps25 (Dme)
- NOT5: implicated via orthology, IEA based on Not3 (Dme)
- DBP2: implicated, ISS based on DDX5 (Hsa) PMID:28411202
- CDC9: implicated, ISS based on LIG1 (Hsa) PMID:26354769
- HEM15: implicated, ISS based on FECH (Hsa) PMID:26354769
- SMT3 (SUMO family protein SMT3): implicated, ISS based on SUMO1 (Hsa) PMID:26354769
- VPS16 (tethering complex subunit VPS16): implicated via orthology, IEA based on Vps16A (Dme)
- MKK1 (mitogen-activated protein kinase kinase MKK1): implicated via orthology, IEA based on Dsor1 (Dme)
- MPE1: implicated, IMP PMID:30700905; ISS based on RBBP6 (Hsa) PMID:30700905
- UBC9 (E2 SUMO-conjugating protein UBC9): implicated, ISS based on UBE2I (Hsa) PMID:26354769
- TEP1: implicated via orthology, IEA based on Pten (Dme), daf-18 (Cel)
- INO2: implicated, ISS based on MYC (Hsa) PMID:39820713
- UGP1: implicated, ISS based on UGP2 (Hsa) PMID:26354769
- RFT1: implicated, ISS based on SEC61A1 (Hsa) PMID:26354769
- TYS1: implicated, ISS based on YARS1 (Hsa) PMID:26354769
- VPS33: implicated via orthology, IEA based on car (Dme)
- RPB7 (DNA-directed RNA polymerase II subunit RPB7): implicated, ISS based on POLR2G (Hsa) PMID:26354769
- CMD1: implicated, ISS based on CALM1 (Hsa), CALM2 (Hsa), CALM3 (Hsa) PMID:26354769
- YPT53 (Rab family GTPase YPT53): implicated via orthology, IEA based on Rab5 (Dme)
- FAD1: implicated, ISS based on FLAD1 (Hsa) PMID:26354769
- SMP3 (glycosylphosphatidylinositol-alpha 1,2 mannosyltransferase): implicated, ISS based on PIGZ (Hsa) PMID:26354769
- PCM1: implicated, ISS based on PGM3 (Hsa) PMID:26354769
- SIT4: implicated via orthology, IEA based on PpV (Dme)
- HUL4: implicated via orthology, IEA based on UBE3A (Hsa)
- HRR25: implicated, ISS based on CSNK1A1 (Hsa) PMID:25860149
- YFH1: implicated, ISS based on FXN (Hsa) PMID:26354769
- POL2: implicated, IMP PMID:30670696; IMP PMID:30670691; ISS based on POLE (Hsa) PMID:30670696; 1 more
- POL31: implicated, ISS based on POLD2 (Hsa) PMID:26354769
- TOP2: implicated, IMP PMID:25430478; ISS based on TOP2A (Hsa) PMID:35058360; ISS based on TOP2A (Hsa), TOP2B (Hsa) PMID:25430478
- TOM20 (TOM complex receptor protein TOM20): implicated via orthology, IEA based on tomboy20 (Dme)
- PKC1 (protein kinase C): implicated via orthology, IEA based on aPKC (Dme)
- FMN1 (riboflavin kinase): implicated, ISS based on RFK (Hsa) PMID:26354769
- MPS1: implicated via orthology, IEA based on Mps1 (Dme)
- IPI3: implicated via orthology, IEA based on pro-1 (Cel)
- TEL1: implicated, IMP PMID:30700905; ISS based on ATM (Hsa) PMID:30700905; ISS based on ATM (Hsa) PMID:32187176
- CDC36: implicated via orthology, IEA based on Rga (Dme)
- SET2: implicated via orthology, IEA based on Set2 (Dme)
- SAP155: implicated via orthology, IEA based on fmt (Dme)
- CCR4: implicated via orthology, IEA based on twin (Dme)
- ERG26: implicated, ISS based on NSDHL (Hsa) PMID:26354769
- ATG4: implicated, ISS based on ATG4B (Hsa), ATG4C (Hsa) PMID:40017376
- SSS1: implicated, ISS based on SEC61G (Hsa) PMID:26354769
- BET5: implicated, ISS based on TRAPPC1 (Hsa) PMID:26354769
- GTT2: implicated via orthology, IEA based on GSTT1 (Hsa)
- CHK1: implicated via orthology, IEA based on grp (Dme)
- DLD2 (D-lactate dehydrogenase): implicated via orthology, IEA based on dhgd-1 (Cel)
- PUP3: implicated, ISS based on PSMB3 (Hsa) PMID:26354769
- STH1: implicated via orthology, IEA based on swsn-4 (Cel)
- PEP12: implicated via orthology, IEA based on Syx7 (Dme)
- GNA1: implicated, ISS based on GNPNAT1 (Hsa) PMID:26354769
- DFR1: implicated, ISS based on DHFR (Hsa) PMID:26354769
- PUB1: implicated via orthology, IEA based on Rox8 (Dme)
- TIM50: implicated via orthology, IEA based on ttm2 (Dme)
- SHM1: implicated via orthology, IEA based on Shmt (Dme)
- MSH2: implicated, IMP PMID:30700905; ISS based on MSH2 (Hsa) PMID:29654124; ISS based on MSH2 (Hsa) PMID:30700905
- PEP3: implicated via orthology, IEA based on dor (Dme)
- MSB3: implicated, ISS based on USP6NL (Hsa) PMID:16099424
- KIN3: implicated via orthology, IEA based on Nek2 (Dme)
- DIB1: implicated, ISS based on TXNL4A (Hsa) PMID:26354769
- EST2: implicated via orthology, IEA based on trt-1 (Cel)
- SRO7: implicated via orthology, IEA based on l(2)gl (Dme)
- MAD2: implicated via orthology, IEA based on mad2 (Dme)
- TOP1: implicated, ISS based on TOP1 (Hsa) PMID:35291312
- FUS3: implicated via orthology, IEA based on mpk-1 (Cel), rl (Dme)
- URA6: implicated, ISS based on CMPK1 (Hsa) PMID:26354769
- SNU13: implicated, ISS based on SNU13 (Hsa) PMID:26354769
- RAD54 (DNA-dependent ATPase RAD54): implicated via orthology, IEA based on okr (Dme)
- ERG1: implicated, ISS based on SQLE (Hsa) PMID:26354769
- RER2: implicated, ISS based on DHDDS (Hsa) PMID:26354769
- GLC7 (type 1 serine/threonine-protein phosphatase catalytic subunit GLC7): implicated, ISS based on PPP1CA (Hsa), PPP1CC (Hsa) PMID:26354769
- RAD27: implicated, ISS based on FEN1 (Hsa) PMID:18443037
- UFD4: implicated, IMP PMID:30700905; ISS based on TRIP12 (Hsa) PMID:30700905
- POB3: implicated, ISS based on SSRP1 (Hsa) PMID:26354769
- HRT1: implicated, ISS based on RBX1 (Hsa) PMID:26354769
- YPT52: implicated via orthology, IEA based on Rab5 (Dme)
- CDC21: implicated via orthology, IEA based on Ts (Dme)
- VAM3: implicated via orthology, IEA based on Syx7 (Dme)
- DNA2: implicated, IMP PMID:32544229; ISS based on DNA2 (Hsa) PMID:32544229
- SOD2 (superoxide dismutase SOD2): implicated, IMP PMID:27584980; ISS based on SOD2 (Hsa) PMID:27584980
- SMK1: implicated via orthology, IEA based on rl (Dme)
- CDC3: implicated via orthology, IEA based on pnut (Dme)
- PXR1 (telomerase inhibitor): implicated, ISS based on PINX1 (Hsa) PMID:26354769
- YAK1: implicated via orthology, IEA based on Hipk (Dme)
- RPL28 (60S ribosomal protein uL15 RPL28): implicated via orthology, IEA based on RpL27A (Dme)
- TPI1: implicated, ISS based on TPI1 (Hsa) PMID:26354769
- IDI1: implicated, ISS based on IDI1 (Hsa) PMID:26354769
- SNF2: implicated, IMP PMID:30700905; ISS based on SMARCA4 (Hsa) PMID:30700905 | implicated via orthology, IEA based on swsn-4 (Cel)
- PHO23: implicated via orthology, IEA based on ing-3 (Cel)
- DOG2: implicated, IMP PMID:31481524; ISS based on PUDP (Hsa) PMID:31481524
- RPT1: implicated, ISS based on PSMC2 (Hsa) PMID:26354769
- SAP185: implicated via orthology, IEA based on fmt (Dme)
- DUT1: implicated, ISS based on DUT (Hsa) PMID:26354769
- HSP33: implicated, IMP PMID:24706893; ISS based on PARK7 (Hsa) PMID:24706893
- PHS1: implicated, ISS based on HACD2 (Hsa) PMID:26354769
- SIN3: implicated via orthology, IEA based on Sin3A (Dme)
- MLC2: implicated via orthology, IEA based on sqh (Dme)
- LSM4: implicated, ISS based on LSM4 (Hsa) PMID:26354769
- RAS1: implicated via orthology, IEA based on Ras85D (Dme), let-60 (Cel)
- KIP2: implicated via orthology, IEA based on cmet (Dme)
- ESA1: implicated, IMP PMID:24831819; ISS based on KAT5 (Hsa) PMID:24831819
- POL32: implicated, ISS based on POLD3 (Hsa) PMID:25497329
- RPL30: implicated, ISS based on RPL30 (Hsa) PMID:26354769
- MSS4: implicated, ISS based on PIP5K1A (Hsa), PIP5K1B (Hsa) PMID:26354769
- PBS2: implicated via orthology, IEA based on Dsor1 (Dme)
- CUP9: implicated, ISS based on MEIS1 (Hsa) PMID:25860149
- VPS36: implicated via orthology, IEA based on Vps36 (Dme)
- DLD3: implicated via orthology, IEA based on dhgd-1 (Cel)
- PRP38: implicated, ISS based on PRPF38B (Hsa) PMID:26354769
- MSH6: implicated, ISS based on MSH6 (Hsa) PMID:29654124
- RTS1: implicated via orthology, IEA based on pptr-1 (Cel)
- SMP1: implicated via orthology, IEA based on Mef2 (Dme)
- CAB4: implicated, ISS based on COASY (Hsa) PMID:26354769
- GDI1: implicated, ISS based on GDI2 (Hsa) PMID:26354769
- RLM1: implicated via orthology, IEA based on Mef2 (Dme)
- COY1: implicated via orthology, IEA based on ct (Dme)
- PGK1: implicated, ISS based on PGK1 (Hsa), PGK2 (Hsa) PMID:26354769
- CDC39: implicated via orthology, IEA based on Not1 (Dme)
- KSS1: implicated via orthology, IEA based on mpk-1 (Cel), rl (Dme)
- THI80: implicated, ISS based on TPK1 (Hsa) PMID:26354769
- TTI1: implicated, ISS based on TTI1 (Hsa) PMID:26354769
- HEM3: implicated, ISS based on HMBS (Hsa) PMID:26354769
- SCH9: implicated via orthology, IEA based on akt-1 (Cel)
- NPR3: implicated, ISS based on NPRL3 (Hsa) PMID:23716719
- BUB3: implicated via orthology, IEA based on Bub3 (Dme)
- HOG1: implicated via orthology, IEA based on bsk (Dme)
- SNO4: implicated, IMP PMID:24706893; ISS based on PARK7 (Hsa) PMID:24706893
- HSC82: implicated, IMP PMID:30700905; ISS based on HSP90AB1 (Hsa) PMID:30700905
- PAC10: implicated, IMP PMID:30700905; ISS based on VBP1 (Hsa) PMID:30700905
- NPR2: implicated, ISS based on NPRL2 (Hsa) PMID:23716719
- SWI3 (Swi3p): implicated via orthology, IEA based on swsn-1 (Cel)
- RPN5: implicated, ISS based on PSMD12 (Hsa) PMID:26354769
- VPS21: implicated via orthology, IEA based on Rab5 (Dme)
- GUK1: implicated, ISS based on GUK1 (Hsa) PMID:26354769
- SAP4: implicated via orthology, IEA based on fmt (Dme)
- RPT6: implicated, ISS based on PSMC5 (Hsa) PMID:26354769
- IDP2: implicated via orthology, IEA based on Idh (Dme)
- POP2: implicated via orthology, IEA based on Pop2 (Dme)
- SAP190: implicated via orthology, IEA based on fmt (Dme)
- IDP3 (isocitrate dehydrogenase (NADP(+)) IDP3): implicated via orthology, IEA based on Idh (Dme)
- IDP1: implicated via orthology, IEA based on Idh (Dme)
- RAS2: implicated via orthology, IEA based on Ras85D (Dme), let-60 (Cel)
- NDC80: implicated, ISS based on NDC80 (Hsa) PMID:12386167
- PSE1: implicated, ISS based on IPO5 (Hsa) PMID:26354769
- TOR1: implicated, IMP PMID:30700905; ISS based on MTOR (Hsa) PMID:30700905
